# endopeptidase activity

Organism: Homo sapiens
Source: Harmonizome dataset GO Molecular Function Annotations 2025
Set type: molecular function
Association: gene-molecular function associations from curated gene annotations
Measurement: association by literature curation

Catalysis of the hydrolysis of internal, alpha-peptide bonds in a polypeptide chain. (Gene Ontology, GO_0004175)

Genes (312):
ACD, ACE, ACE2, ACR, ADAM10, ADAM11, ADAM12, ADAM15, ADAM17, ADAM18, ADAM19, ADAM2, ADAM20, ADAM21, ADAM22, ADAM23, ADAM28, ADAM29, ADAM30, ADAM32, ADAM33, ADAM7, ADAM8, ADAM9, ADAMDEC1,
ADAMTS1, ADAMTS10, ADAMTS12, ADAMTS13, ADAMTS14, ADAMTS15, ADAMTS16, ADAMTS17, ADAMTS18, ADAMTS19, ADAMTS2, ADAMTS20, ADAMTS3, ADAMTS4, ADAMTS5, ADAMTS6, ADAMTS7, ADAMTS8, ADAMTS9, ADAMTSL2, ADGRG6, AFG3L2, APEH, ASPRV1, ASTL,
ATG4A, ATG4B, ATG4C, ATG4D, AZU1, BACE1, BACE2, BMP1, BPNT1, C1R, C1RL, C1S, CAPN7, CARD8, CASP1, CASP10, CASP12, CASP2, CASP3, CASP4, CASP5, CASP6, CASP7, CASP8, CASP9,
CELA1, CELA2A, CELA2B, CELA3A, CELA3B, CFB, CFLAR, CLCA1, CLCA2, CLCA4, CLPP, CMA1, CORIN, CPNE1, CTRB1, CTRB2, CTRC, CTRL, CTSB, CTSC, CTSD, CTSE, CTSF, CTSG, CTSH,
CTSK, CTSL, CTSO, CTSS, CTSV, CTSW, CTSZ, DDI2, DLC1, DPP4, ECE1, ECEL1, EEF1AKMT4-ECE2, ELANE, ERAP1, ERAP2, ESPL1, F12, F3, F7, F9, FAM110A, FURIN, GLMN, GZMA,
GZMB, GZMH, GZMK, GZMM, HABP2, HGFAC, HPN, HPR, HTRA1, HTRA2, HTRA3, HTRA4, IDE, IMMP2L, JMJD7, KCTD11, KDM8, KEL, KLK1, KLK10, KLK11, KLK12, KLK13, KLK14, KLK15,
KLK2, KLK4, KLK5, KLK6, KLK8, KLK9, KLKB1, LGMN, LPA, MALT1, MASP1, MASP2, MBTPS1, MBTPS2, MEP1A, MEP1B, MIPEP, MMEL1, MMP1, MMP10, MMP11, MMP12, MMP13, MMP14, MMP15,
MMP16, MMP17, MMP19, MMP2, MMP21, MMP23B, MMP24, MMP25, MMP26, MMP27, MMP28, MMP3, MMP7, MMP8, MMP9, NAPSA, NLN, NLRP1, NRDC, OMA1, OVCH2, PAPPA, PAPPA2, PARL, PCSK1,
PCSK2, PCSK4, PCSK5, PCSK6, PCSK7, PCSK9, PDIA3, PGA3, PGA4, PGA5, PGC, PHEX, PIDD1, PIK3IP1, PIKFYVE, PITRM1, PLAT, PLAU, PLG, PMPCB, PROC, PROZ, PRRG1, PRRG2, PRRG3,
PRRG4, PRSS2, PRSS21, PRSS22, PRSS3, PRSS33, PRSS36, PRSS37, PRSS38, PRSS48, PRSS50, PRSS53, PRSS54, PRSS56, PRSS57, PRSS58, PRTN3, PSEN1, PSMA6, PSMB10, PSMB11, PSMB5, PSMB6, PSMB7, PSMB8,
PSMB9, RCE1, RHBDD1, RHBDD3, RHBDF1, RHBDF2, RHBDL1, RHBDL2, RHBDL3, SEC11A, SEC11C, SENP1, SFRP1, SHH, SOS1, SPG7, SPRTN, STK4, TASP1, THOP1, TINAG, TLL1, TLL2, TMPRSS13, TMPRSS2,
TMPRSS3, TMPRSS4, TMPRSS6, TPP2, TPSAB1, TPSB2, TPSD1, TPSG1, TRABD2A, TRABD2B, TTF2, TYSND1, UBAC2, UCHL1, USP11, USP12, USP13, USP14, USP15, USP2, USP20, USP21, USP27X, USP29, USP30,
USP32, USP33, USP34, USP37, USP49, USP5, USP6, USP7, USP8, USP9X, ZMPSTE24, ZNF160

Link: http://amigo.geneontology.org/amigo/term/GO:0004175
